# Colon_Watanabe06_214genes

Organism: Homo sapiens
Source: GeneSigDB
Tissue: Colon
Study organism: Human
Platform: affy_HG-U95Av2
Source paper: PMID 16585155, TableS11

Table S1. Differentially expressed 214 genes between responders and nonresponders.

Genes (202):
AARS1 ABCD3 ABCE1 ABR AC104304.1 ACTN1 ACVR1B ADGRG1 AHCYL1 AHSA1 AKR1C2 ANXA1 AP3S1 ARF4 ARHGEF18 ARID5B ARIH1 ATG12 ATP1A1 ATP5ME ATXN10 B2M BBLN BET1 BTN3A1
CAPG CASP4 CBLB CCDC6 CCT6A CD44 CDH1 CFB CFLAR CFTR CHD1 CHIT1 CHUK CNOT1 COASY COL16A1 COL17A1 COL1A2 COL3A1 COL5A2 COL6A3 CSNK1D CTD-2165H16.1 CTSA CUL1
CUL4B CYB5B CYP2A13 DDB1 DDR1 DDX27 DHX15 DNAJC7 DRG1 DSG2 DUSP3 ENSA FCGRT FLNA FTH1 FXYD3 GAS6 GLUD1 GNAI2 GOLGA4 GPX2 GRB10 GSE1 GSK3B GSTP1
H3-3A HADH HARS2 HBB HIPK1 HMGN4 HMGXB4 HRH1 HSPD1 HSPE1 IDH3G IMPA2 ITGA1 ITGAV ITGB1 IVNS1ABP KBTBD2 KDR KHSRP KLF10 KRT20 LA16C-60G3.8 LAGE3 LAMP1 LGALS1
LGALS3 LUM LYN LYRM1 MANF MAP4 MGRN1 MICB MNT MPST MRFAP1L1 NDUFB5 NDUFS6 NELFA NFKB1 NID2 NOP2 NUDC PCK1 PCOLCE PDHB PDXDC1 PFN2 PHLDB1 PIK3R3
PIP5K1B PLPBP POLR2K POP5 POU2AF1 PPID PPP1R12A PPP2CA PPP2R5A PPP2R5C PRKAG1 PRKCD PRKCI PRKY PROM1 PSMA6 PSMB5 PSMB6 PSPH PYGB RAP1A RBL2 RCN2 REG1B RERE
RHOBTB3 RP1-164F3.9 RP11-325D5.3 RP11-54O7.14 RP11-613E4.3 RPL13 RPL38 RPP38 RPS13 RPS27 RRM1 RSRP1 RTN4 SARS1 SCARB1 SEC23A SEL1L3 SIM2 SLC25A10 SLC35A3 SLC35D1 SLC75A1 SNX2 SON SPR
SREK1 SRP54 SUMO4 SURF1 TBCC TCF25 TERF2IP THBS2 TMEM115 TMEM147 TMEM63A TNRC6B TPR TRAM1 TRIM33 TUBB2A TYRO3 UBE4B USP4 VAMP7 WASHC2C WDR1 WSB1 XRCC5 Z82188.1
ZNF117 ZNF43
